diphosphomevalonate decarboxylase activity
Danio rerio, Gene Ontology annotations

Catalysis of the reaction: (R)-5-diphosphomevalonate + ATP = ADP + CO2 + H+ + isopentenyl diphosphate + phosphate.

Identifier: GO:0004163
Parent terms: is a carboxy-lyase activity
Aspect: molecular function
Evidence codes: IBA biological aspect of ancestor; IEA electronic annotation; ISS sequence or structural similarity

Genes annotated directly (1):
- mvda (mevalonate (diphospho) decarboxylase a): enables, IEA; ISS; IBA
